Gene list: hsa-miR-188-5p
Species: Homo sapiens
Database: Harmonizome dataset MiRTarBase microRNA Targets
Link: http://mirtarbase.mbc.nctu.edu.tw/php/detail.php?mirtid=MIRT005088
Set type: microRNA
Association: target gene-microRNA associations from low-throughput or high-throughput microRNA targeting studies
Measurement: association by data aggregation

Genes (7):
- ABCC5 (ATP binding cassette subfamily C member 5)
- CDC20 (cell division cycle 20)
- FOXN2 (forkhead box N2)
- KIF20B (kinesin family member 20B)
- SBNO1 (strawberry notch homolog 1)
- UBE2D1 (ubiquitin conjugating enzyme E2 D1)
- UBE2I (ubiquitin conjugating enzyme E2 I)
